Organism: Sus scrofa
Source: Gene Ontology annotations
Aspect: biological process
Evidence codes: IBA biological aspect of ancestor; IEA electronic annotation

Genes annotated directly: involved in, IEA (5):
CUL3 NSMCE2 PLK1 RB1 UBE2C

Genes annotated directly: involved in, IBA (5):
ANAPC11, ANAPC7, ANAPC5, CDC16, CDC23

Further genes annotated to more specific terms (3):
MAD2L1BP, SKA1, SKA3

GO term: positive regulation of mitotic metaphase/anaphase transition
Any process that activates or increases the frequency, rate or extent of the cell cycle process in which a cell progresses from metaphase to anaphase during mitosis, triggered by the activation of the anaphase promoting complex by Cdc20/Sleepy homolog which results in the degradation of Securin.
Identifier: GO:0045842
Synonyms: up regulation of mitotic metaphase/anaphase transition; up-regulation of mitotic metaphase/anaphase transition; upregulation of mitotic metaphase/anaphase transition
Parent terms: is a regulation of mitotic metaphase/anaphase transition; is a positive regulation of mitotic nuclear division; is a positive regulation of mitotic sister chromatid separation; is a positive regulation of mitotic cell cycle phase transition; is a positive regulation of metaphase/anaphase transition of cell cycle
Regulates: positively regulates metaphase/anaphase transition of mitotic cell cycle
Child terms with annotated genes: negative regulation of mitotic spindle assembly checkpoint signaling (3)
